# late endosome

Organism: Homo sapiens
Source: Harmonizome dataset GO Cellular Component Annotations 2023
Set type: cellular component
Association: gene-cellular component associations from curated gene annotations
Measurement: association by literature curation

A prelysosomal endocytic organelle differentiated from early endosomes by lower lumenal pH and different protein composition. Late endosomes are more spherical than early endosomes and are mostly juxtanuclear, being concentrated near the microtubule organizing center. (Gene Ontology, GO_0005770)

Genes (206):
SPPL2A, VPS8, DENND10P1, SRC, RAB7A, STX8, RNF13, RAB14, LAMTOR2, ANKRD13B, SLC11A2, CHMP2A, ATP13A4, AP5Z1, LAMTOR5, GRIN2B, MTM1, PIK3C3, IFITM2, VIPAS39, ENTREP1, VPS39, ATG9A, LRAT, ATP7B,
ANKRD13A, PXK, CHMP1B, MARCHF8, BACE1, FYCO1, VTA1, RNF148, CLCN3, SORL1, SIGLEC1, RNF149, CLN3, PCSK9, CYB561A3, RNF128, VTI1B, CHID1, STX7, HLA-DRB4, RAB7B, TTPA, VPS33A, FIG4, KIDINS220,
RNF133, MARCHF1, AP5M1, ABCA3, GRN, LAPTM4B, CHMP7, ATP13A3, PIP4P2, ABCA5, SLC31A2, BLTP3A, VPS41, CLEC16A, SLC30A3, CHMP4A, VPS35, SNX16, CHMP3, F3, MAPK1, SFTPA1, PLD3, MAP2K1, SNX14,
MREG, VAMP8, HLA-DRA, SDF4, RUBCN, SLC39A14, TMEM230, IL12A, RAB9B, VPS26B, CD79A, NSG1, TMEM9, LDLR, HTT, MYO5A, RAB27A, SLC11A1, LAMP1, STARD3, ATP13A2, TPT1, VPS11, CHMP4C, PIK3R4,
TMEM59, LAMTOR1, SLC29A3, RAB27B, CHMP2B, STARD3NL, ECPAS, RAP1A, HLA-DMA, MR1, HLA-DRB1, ANKRD27, VPS18, SFTPB, UVRAG, CHMP6, MAP2K2, CTSL, VPS16, SFTPD, LAMP2, SLC30A2, HLA-DMB, UBXN6, CST7,
ABHD6, HLA-DRB5, BST2, HDAC6, ZP2, ATP7A, AP5S1, NBR1, AP5B1, GOSR2, SFTPA2, DYSF, F2R, LAMTOR4, STEAP3, ANXA6, EXOC8, MCOLN1, RAPGEF2, CD63, RAB9A, MAPK3, RMC1, OSBPL1A, TSG101,
RAB11A, MVB12B, SNF8, MICALL1, SLC9A9, MBL2, RILP, BAIAP3, VPS4A, SPAAR, PARM1, IL12B, HLA-DRB3, SCARB2, CHMP5, VPS33B, MFSD12, PIKFYVE, CTSS, CHMP1A, NTRK1, ZFYVE26, TMEM25, ANXA2, SLC38A9,
NSG2, CDC50A, VAC14, TMEM192, IGF2R, CHMP4BP1, ATP13A5, MAGI2, VAMP5, ELAPOR1, DENND10, ATP10B, PIP4P1, LAPTM4A, LAMTOR3, ANXA8, CTNS, VPS36, WDR91, VAMP7, CRHBP, CXCR4, CLTCL1, SLC30A4, PSAP,
LGMN, KCNQ1, VTI1A, COLEC10, WDR81, VPS13C

Link: http://amigo.geneontology.org/amigo/term/GO:0005770
